Organism: Homo sapiens
Source: ChEA3 tissue library, other lower GI
Content: genes co-expressed with the factor in samples of this tissue

Co-expressed genes (300):
IMPACT SMARCAD1 RPRD1A ZBTB33 LANCL1 MTX3 ZFP28 TASOR CBFB TRAPPC13 UBA3 ABCE1 MANEA HAUS6 CPSF6 FBXO11 G3BP1 ZNF354C SMARCA5 GTF2A1 BMI1 XPO1 DPY19L3 BCLAF1 WDR36
SYNCRIP CGGBP1 TIGD7 NFYA HSPA13 DCLRE1A POT1 MSL2 NEDD1 CCNJ NUP54 SMAD4 FBXO28 CNOT6 PRKD3 USO1 PAIP1 ATF2 ZXDB FUBP1 GABPA CANX MAP3K7 LEMD3 ZBTB1
C2CD5 RB1 MEX3C WDR26 DCAF17 SFPQ ZMYND11 SRSF1 SLC25A40 YTHDC2 CPNE3 PURB BPNT2 RBM26 GNPDA2 ATAD1 SRP9 RANBP6 ZFP1 CDC23 TOP2B TMEM123 TIA1 RMP64 RBM27
ZDHHC17 MBTD1 UBA5 INTS2 FRS2 EPM2AIP1 ZNF770 TMED10 IPO7 TMED8 MYSM1 IPO11 FKTN HP1BP3 DDX17 TRAPPC6B POLR2B LIN9 HSPA4 PHF10 ZNF24 GPR180 IQCB1 FAM13B RNF146
THOC1 PTAR1 UBA6 SF3B1 QKI SPIN3 MARCHF5 FAM20B TNKS2 PAN3 ZNF41 ASF1A NFYB PRKAR1A CMTR2 POLI CHIC1 TRIM23 TENT2 NDC1 ZNF25 ZC3H7A KDM1B RBBP9 RBAK
NEMP1 MARCHF7 SLC30A9 ZBTB11 EFCAB7 CASD1 MIB1 ZBTB26 SLC25A36 FMR1 NRAS MFN1 TLK1 HNRNPK NUDT21 DESI2 HECTD2 AGPS OTUD4 ZFP62 DMTF1 TRUB1 OSBPL11 MIS12 RNF139
NXT2 IFT80 DCK G3BP2 ZNF300 LONRF1 ZNF117 ETAA1 SRSF10 ZNF184 COPS2 WDR35 FAM8A1 MSH2 TMEM263 DIMT1 PCMTD2 RCOR3 GXYLT1 ZBTB41 PAPOLA GTF2H2C_2 AP1S2 GOPC TFB2M
FIGNL1 SOCS4 ZNF12 ZNF182 SMIM13 ADAM10 ZBTB6 KLHL9 GOLT1B INTS6L ORMDL1 HS2ST1 MFAP3 FHIP2A AGL SS18 PTPN11 BBS10 RCBTB2 PCMTD1 CREBZF USP14 SRSF6 SLC30A6 RBM18
ZNF780B TAS2R20 TRPC1 DCUN1D4 CCDC14 HLTF DDX3X STT3B RCHY1 CHML TTC14 ZNF181 LTN1 TMEM168 FAR1 UBE2D3 GUF1 RPE ZNF17 CCNC FAM199X TRIM33 G2E3 ERGIC2 FAM76B
FBXO3 HNRNPU PPP3R1 DHX15 PPP3CB MOSPD2 PPAT PRDM10 GPBP1 MAP4K5 LATS1 PRMT3 TOPBP1 ALG10B ABCA11P ZRANB2 ERI1 VAMP7 PIGN TAF5 SNX14 PJA2 PPP4R3B B3GALNT1 FBXO30
LZTFL1 TADA1 PUM2 UBQLN1 NMD3 DDX6 PUS7 SLC35A5 PLEKHA8 C18orf54 ZNF107 ZNF443 CAMSAP2 WDR75 DPY19L2P1 NUP58 NUFIP2 ZNF260 UHMK1 GTF3C4 PLRG1 ZFP69 ZNF84 SP3 SLC35B3
ZNF572 GPD2 SCOC TMEM106B SLC25A46 SLC71A1 TRMT1L XPO4 ZNF510 PDCD6IP YES1 SOS1 SIRT1 PRPF39 PRKCI SPIN1 ZNF92 TNPO1 MYEF2 AP1G1 BTBD1 PTBP3 TMTC3 ALG6 GSPT1

Transcription factor: ZNF146 (zinc finger protein 146)
